ZNF558 (zinc finger protein 558)
Homo sapiens, ChEA3 tissue library, fibroblast

Content: genes co-expressed with the factor in samples of this tissue

Co-expressed genes (300):
RPL19P18, AC108059.1, MED28P4, SOCS5P4, RPL7AP12, MTND2P38, ZNF846, ACTG1P18, HIGD1AP5, IQCH, COL11A2, RPL36P18, IRAK4, RXFP1, SAT1, RP11-373E16.1, AC007256.5, CTD-3236F5.1, ZNF516, FMO5, RPL37P3, EIF3KP3, ZKSCAN3, RP11-452K12.6, RPL7AP57,
RPL17P1, AC094019.4, DNAH7, ARL6, RAP2B, PYHIN5P, IYD, RP4-728D4.3, DUTP6, RP11-153M7.3, EYS, RP11-307A17.2, SLC14A2, UTY, RAB8B, YWHAQP5, AC092570.4, HNRNPH1P2, STAT2, ZNF845, ZNF471, FNIP1, C4BPB, DGKB, PGAM1P9,
TNFSF14, ANKRD36, ZNF518B, RP11-264F23.1, COL28A1, FAM153B, FGGY, PRR27, DDC, TOGARAM1, N4BP2L2, ZNF347, KLHL24, STRC, PNMA5, IKZF3, SMPD4P1, TXNP6, POU6F2, ZNF169, RP11-401G5.1, MFSD11, RP11-129H15.1, FAM227A, RP11-390P2.2,
CFHR4, RP5-1000K24.2, TULP2, TAS2R4, RPS7P12, PCMTD2, NCMAP, TSC1, VSIG1, SSBP2, CTB-134H23.3, CBFA2T2, SLC67A1-AS, DDX5, ZNF280D, TBL1XR1, MCHR2, RP11-89K11.1, SERPINA10, RICTOR, GGT6, EHHADH, IL2RG, ZNF665, RP11-365F18.3,
LINC02898, HYAL4, TCF23, ATP10B, CYP46A1, PRORY, MEFV, RP3-486D24.1, C6orf163, ZNF559, ATM, GMFG, CH17-13I23.1, DHX58, FTLP5, AKIRIN1P2, SEC31A, RP11-536C10.3, PTEN, TCAM1P, CCDC144A, CLEC4C, HRH4, RP5-1198O20.5, CFAP69,
AP002962.1, EEPD1, TRIP11, ARPC3P2, MTND5P28, GVQW1, ABCA13, FAM114A1, UGT2A1, CAGE1, ENPP6, MDS2, CSNK1A1, ZNF345, TLR10, KCNC2, RPL7P61, SLFN12L, CHP1, HPSE, BLID, RP11-8L18.2, SDR42E1, RPL17P45, PTH2R,
AOX2P, SAXO2, RBMS3, EPPIN, ZNF844, SPATA6L, PRRG4, CA6, C4orf17, PCDHA4, ANKRD36B, RP11-231P20.2, GALR1, RP5-1158E12.2, CLEC18C, AP000349.1, AP000349.2, ABHD1, RO60, ZNF785, RP13-235E23.1, SH2D6, MZB1, CR1, PHAF1,
TMEM52B, RP5-837I24.5, SEC14L4, RP11-9J18.1, OR4A14P, ARL11, NTRK3, EVI5, MYLK3, PON3, ACSM3, KRT42P, HTN1, RSPO2, AKR1B15, ACSM2A, LILRA6, ZNF662, CNGB3, AC007325.1, SFTPB, CEACAMP10, VCPIP1, CDC14A, RP11-177B4.1,
SLC25A51, YBX1P8, SLC51A, PDE6A, RASSF6, CFAP221, CYP4V2, PYHIN1, RPL12P34, CARF, AC156455.2, BAZ2B, RPSAP63, TERB1, PHF14, SLC39A9, TSLIG3C, ZC3H10, FUT6, MTCO1P25, AL365202.1, RPL27AP8, EPB41L4A, SEC22B, CTD-2012J19.1,
PDE6C, RP11-383F6.1, C2orf81, COX18, ZNF674, ASB4, SV2C, THUMPD1, LETMD1, FAM47E, SHPRH, BDH2, SLC23A3, SCML4, RPAP2, TGIF1P1, EEF1A1P25, CLK4, ATRX, CFAP107, IAPP, FAM86HP, CCDC30, LYL1, RP11-9D8.1,
ANKRD10, PPP1R2P10, AGBL4, AMER2, WDR93, RGPD5, DMBT1L1, VWA5B1, SULT2B1, LY9, FCRL2, HBP1, UBE2Q2P1, NR1I3, ZBTB43, SCART1, PCDHGA8, TNRC6B, POTEC, GLIPR1L2, SLC60A2, KCNJ6, PRSS40A, STXBP3, VPS13C,
TTC3, FABP2, DNAAF1, VAV1, TTC34, ALPK1, SRGAP3, BUB3P1, NOS1, ADGRG2, MKRN3, ZC3H11B, RP11-362F19.2, SLC10A1, ZNF587, MTND5P9, EPS15P1, CCDC142, NPM1P51, AP000769.1, IARS2P1, USP3, PTCHD1, POTEH, LDHAL6CP
